Cell type: Schwann cell, Bone
Species: Mus musculus
Database: CellMarker 2.0
Cell Ontology: CL:0002573
Papers: Cellular Heterogeneity and Lineage Restriction during Mouse Digit Tip Regeneration at Single-Cell Resolution. Developmental cell 2020 (PMID 32097654)
Tissue: Bone
Condition: normal

Marker genes (3):
- Mbp (myelin basic protein): experiment (PMID 32097654)
- Plp1 (proteolipid protein (myelin) 1): experiment (PMID 32097654)
- Scn7a (sodium channel, voltage-gated, type VII, alpha): experiment (PMID 32097654)
